Organism: Homo sapiens
Source: miEAA, GO Annotations indirect mature

microRNAs (28):
- hsa-let-7g-5p
- hsa-miR-202-3p
- hsa-let-7d-5p
- hsa-miR-4476
- hsa-miR-6856-3p
- hsa-miR-6831-5p
- hsa-miR-4458
- hsa-miR-6755-5p
- hsa-miR-6779-3p
- hsa-let-7i-5p
- hsa-miR-6841-5p
- hsa-let-7a-5p
- hsa-miR-1294
- hsa-miR-4677-3p
- hsa-miR-196b-5p
- hsa-miR-8065
- hsa-let-7c-5p
- hsa-miR-98-5p
- hsa-miR-3927-3p
- hsa-miR-146b-3p
- hsa-miR-6876-5p
- hsa-miR-4500
- hsa-let-7b-5p
- hsa-miR-375-3p
- hsa-miR-196a-5p
- hsa-let-7f-5p
- hsa-let-7e-5p
- hsa-miR-4316

microRNA set: nuclear chromosome segregation (GO:0098813)
